nuclear-transcribed mRNA poly(A) tail shortening
Drosophila melanogaster, Gene Ontology annotations

Shortening of the poly(A) tail of a nuclear-transcribed mRNA from full length to an oligo(A) length.

Identifier: GO:0000289
Parent terms: is a nuclear-transcribed mRNA catabolic process; part of nuclear-transcribed mRNA catabolic process, deadenylation-dependent decay
Aspect: biological process
Evidence codes: IBA biological aspect of ancestor; IDA direct assay; IEA electronic annotation; IGI genetic interaction; IMP mutant phenotype; ISS sequence or structural similarity; TAS traceable author statement

Genes annotated directly (13):
- Not10 (CCR4-NOT transcription complex subunit 10): involved in, IDA PMID:37824062
- Not3 (CCR4-NOT transcription complex subunit 3): involved in, IMP PMID:20504953; IDA PMID:37824062; IBA
- Rcd-1 (Required for cell differentiation 1): involved in, IDA PMID:37824062; IBA
- twin (twin): involved in, IMP PMID:15703281; IGI with Pabp2 PMID:16198293; IMP PMID:17050620; IDA PMID:37824062; 1 more
- Not1 (Not1): involved in, IMP PMID:20504953; IDA PMID:37824062
- PAN2 (Poly(A)-binding protein-dependent poly(A) ribonuclease 2): involved in, IGI with Pop2 PMID:17545151; IEA; ISS; IBA
- smg (smaug): involved in, IMP PMID:16793774; IMP PMID:17050620; TAS (part of 3'-UTR-mediated mRNA destabilization) PMID:36951092; IBA
- Not11 (CCR4-NOT transcription complex subunit 11): involved in, IDA PMID:37824062
- Pabp2 (Pabp2): involved in, IMP (occurs in cytosol) PMID:16198293
- Pop2 (Pop2): involved in, IMP PMID:17545151; IMP PMID:20504953; IDA PMID:37824062
- PAN3 (Poly(A) specific ribonuclease subunit PAN3): involved in, IEA; IBA
- cup (cup): involved in, TAS PMID:36951092
- Rga (Regena): involved in, IMP PMID:20504953; IDA PMID:37824062; IBA

Genes annotated directly: involved in, IBA (8):
- Pos (Poseidon)
- Rcd-1r (Rcd-1 related)
- Tis11 (Tis11 zinc finger protein)
- CG6576 (uncharacterized protein)
- cu (curled)
- CG15262 (uncharacterized protein)
- Cnot4 (CCR4-NOT transcription complex subunit 4)
- CG31759 (uncharacterized protein)

Complexes and other annotated entities (1):
- CCR4-NOT mRNA deadenylase complex: involved in, IDA PMID:37824062
